Gene list: lyst
Organism: Homo sapiens
Source: Harmonizome dataset GeneRIF Biological Term Annotations
Set type: biological term
Association: gene-biological term associations from literature-supported statements describing functions of genes
Measurement: association by literature curation
lysosomal trafficking regulator. This gene encodes a protein that regulates intracellular protein trafficking in endosomes, and may be involved in pigmentation. Mutations in this gene are associated with Chediak-Higashi syndrome, a lysosomal storage disorder. Alternative splicing results in multiple transcript variants, though the full-length nature of some of these variants has not been determined. [provided by RefSeq, Apr 2013] (NCBI Entrez Gene Database, 1130)

Genes (2):
- CPAP (centrosome assembly and centriole elongation protein)
- LYST (lysosomal trafficking regulator)
